molybdopterin-synthase adenylyltransferase activity
Mus musculus, Gene Ontology annotations

Catalysis of the reaction: ATP [molybdopterin-synthase sulfur-carrier protein]-Gly-Gly = diphosphate [molybdopterin-synthase sulfur-carrier protein]-Gly-Gly-AMP.

Identifier: GO:0061605
Parent terms: is a adenylyltransferase activity
Aspect: molecular function
Evidence codes: IEA electronic annotation; ISO sequence orthology

Genes annotated directly (1):
- Mocs3 (molybdenum cofactor synthesis 3): enables, IEA; ISO
